# mitotic spindle organization (GO:0007052)

Organism: Caenorhabditis elegans
Source: WormEnrichr library GO Biological Process 2018
Set type: genes annotated to a Gene Ontology biological process

Genes (20):
cdc-48.1 gip-1 air-2 tac-1 plk-1 tpxl-1 bmk-1 dnc-2 ZK1127.4 air-1 tbg-1 klp-19 rsa-2 let-92 cdc-48.2 hcp-3 him-10 rsa-1 spd-1 lin-5
